Organism: Homo sapiens
Source: Enrichr library Rummagene signatures
Set type: gene sets mined from supplementary tables of open-access papers
Resource: https://rummagene.com/

Labelled up (22):
- AFF2 (ALF transcription elongation factor 2)
- CHPT1 (choline phosphotransferase 1)
- CRYAB (crystallin alpha B)
- CYBRD1 (cytochrome b reductase 1)
- EEA1 (early endosome antigen 1)
- FMO2 (flavin containing dimethylaniline monoxygenase 2)
- FMO3 (flavin containing dimethylaniline monoxygenase 3)
- FOXN3 (forkhead box N3)
- GNG12 (G protein subunit gamma 12)
- INPP4B (inositol polyphosphate-4-phosphatase type II B)
- KLHL24 (kelch like family member 24)
- MXRA7 (matrix remodeling associated 7)
- PPP1CB (protein phosphatase 1 catalytic subunit beta)
- PTPRZ1 (protein tyrosine phosphatase receptor type Z1)
- RPS27L (ribosomal protein S27 like)
- SH3D19 (SH3 domain containing 19)
- SKAP2 (src kinase associated phosphoprotein 2)
- SLC16A7 (solute carrier family 16 member 7)
- USP53 (ubiquitin specific peptidase 53)
- WASL (WASP like actin nucleation promoting factor)
- ZBTB20 (zinc finger and BTB domain containing 20)
- ZEB1 (zinc finger E-box binding homeobox 1)

Set: PMC7584866-12041 2020 1233 MOESM2 ESM.xlsx-44 Lung Up eQTL-SYMBOL
Study: PMC7584866
